Disease: mucolipidosis III alpha/beta
Species: Danio rerio
Database: Alliance of Genome Resources disease annotations
Description: A mucolipidosis that has material basis in mutation in the gene encoding the alpha/beta-subunits precursor gene of GLcNAc-phosphotransferase.
Identifier: DOID:0080071
Synonyms: ML III; ML IIIA; ML III alpha/beta; mucolipidosis III; mucolipidosis IIIA; mucolipidosis type 3 A
Parent terms: is a autosomal recessive disease; is a mucolipidosis; is a glycoproteinosis
Evidence codes: IEA electronic annotation

Associated genes (1):
- gnptab (N-acetylglucosamine-1-phosphate transferase subunits alpha and beta): implicated via orthology, IEA based on GNPTAB (Hsa)
